Organism: Homo sapiens
Source: Enrichr library lncHUB lncRNA Co-Expression
Set type: genes whose expression correlates most with the named gene across public RNA-seq samples
Resource: https://amp.pharm.mssm.edu/lnchub/

Genes (100):
ABCC6 DMGDH CYP2C8 LEAP2 NR1H4 NAT2 ACAA1 SPRYD4 ACSM5 MTARC2 HPR SLC39A5 HPX PLA2G12B KHK HAAO KDM8 CA5A DLEC1 THPO C6 SARDH UROC1 UPB1 HYAL1
OIT3 C8A CLYBL SAA4 ITIH1 C8B SLC22A1 PLG UGT2B7 F11 GAMT SHMT1 ADH4 TMEM82 DAO CGREF1 CYP4A11 AMBP PLGLB1 ADH6 PBLD SLC22A10 RIDA C9 PIPOX
SERPINF2 APOF CYP2B6 FTCD ACOT12 MAT1A GLYAT TTC36 GLTPD2 GLYATL1 SLC25A47 ACMSD APOM HMGCL C17orf100 A1CF CYP4A22 CIDEB PRODH2 LPA EHHADH GYS2 ASPDH MST1 PXMP2
SLC25A20 HAO2 RGPD2 FAH AGXT2 UGT2B10 FUOM GPT PROZ PON1 PLGLB2 ANGPTL3 HAO1 GCKR ALDH8A1 PROC PANK1 DHODH KLKB1 AMDHD1 ITIH4 DPYS APOA1 AFM RDH16

Gene set: LINC02027
